Organism: Saccharomyces cerevisiae S288C
Source: Gene Ontology annotations
Aspect: molecular function
Evidence codes: EXP inferred from experiment; IBA biological aspect of ancestor; IEA electronic annotation; IGI genetic interaction; IMP mutant phenotype; NAS non-traceable author statement; RCA reviewed computational analysis

Genes annotated directly (4):
- TPS1 (alpha,alpha-trehalose-phosphate synthase (UDP-forming) TPS1): enables, IMP PMID:9837904
- TPS2: enables, EXP PMID:2546763; IMP PMID:8444170; IMP PMID:9837904; IEA; 2 more
- TPS3 (trehalose 6-phosphate synthase/phosphatase complex subunit): contributes to, IGI with TSL1 PMID:9837904
- TSL1 (trehalose 6-phosphate synthase/phosphatase complex subunit): contributes to, IGI with TPS3 PMID:9837904; IMP PMID:9837904

Complexes and other annotated entities (2):
- Trehalose-6-phosphate synthase/phosphatase complex, tps3 variant: enables, NAS PMID:9837904
- Trehalose-6-phosphate synthase/phosphatase complex, tsl1 variant: enables, NAS PMID:9837904

GO term: trehalose-phosphatase activity
Catalysis of the reaction: alpha,alpha-trehalose 6-phosphate + H2O = alpha,alpha-trehalose + phosphate.
Identifier: GO:0004805
Synonyms: trehalose phosphatase activity
Parent terms: is a sugar-phosphatase activity
